Organism: Drosophila melanogaster
Source: Alliance of Genome Resources disease annotations
Evidence codes: IEA electronic annotation

Associated genes (4):
- betaTub56D (beta-Tubulin at 56D): implicated via orthology, IEA based on TUB2 (Sce)
- betaTub60D (beta-Tubulin at 60D): implicated via orthology, IEA based on TUB2 (Sce)
- betaTub85D (beta-Tubulin at 85D): implicated via orthology, IEA based on TUB2 (Sce)
- betaTub97EF (beta-Tubulin at 97EF): implicated via orthology, IEA based on TUB2 (Sce)

Further genes annotated to more specific terms (2):
CG7768 Cyp1

Disease: facial paralysis
Severe or complete loss of facial muscle motor function. This condition may result from central or peripheral lesions. Damage to CNS motor pathways from the cerebral cortex to the facial nuclei in the pons leads to facial weakness that generally spares the forehead muscles. FACIAL NERVE DISEASES generally results in generalized hemifacial weakness. NEUROMUSCULAR JUNCTION DISEASES and MUSCULAR DISEASES may also cause facial paralysis or paresis.
Identifier: DOID:13934
Synonyms: central facial paralyses; Central Facial Paralysis; facial palsies; Facial Palsy; Facial Paralyses, Peripheral; Facial Paresis
Parent terms: is a facial nerve disease; is a Paralysis
Child terms with annotated genes: congenital facial palsy with ptosis and velopharyngeal dysfunction (1); Bell's palsy (2)
